Organism: Homo sapiens
Source: DisGeNET, curated associations
Class: Disease or Syndrome

Associated genes (22):
- CFTR (CF transmembrane conductance regulator): score 0.50; GENOMICS_ENGLAND; 0 papers
- SERPINA1 (serpin family A member 1): score 0.48; CTD; 1 papers
- DNAH5 (dynein axonemal heavy chain 5): score 0.41; GENOMICS_ENGLAND; 0 papers
- SCNN1B (sodium channel epithelial 1 subunit beta): score 0.41; GENOMICS_ENGLAND; 1 papers
- SCNN1G (sodium channel epithelial 1 subunit gamma): score 0.41; GENOMICS_ENGLAND; 0 papers
- DNAH11 (dynein axonemal heavy chain 11): score 0.41; GENOMICS_ENGLAND; 0 papers
- DNAI1 (dynein axonemal intermediate chain 1): score 0.41; GENOMICS_ENGLAND; 1 papers
- NFKB2 (nuclear factor kappa B subunit 2): score 0.40; GENOMICS_ENGLAND; 1 papers
- PIK3CD (phosphatidylinositol-4,5-bisphosphate 3-kinase catalytic subunit delta): score 0.40; GENOMICS_ENGLAND; 1 papers
- PIK3R1 (phosphoinositide-3-kinase regulatory subunit 1): score 0.40; GENOMICS_ENGLAND; 1 papers
- SCNN1A (sodium channel epithelial 1 subunit alpha): score 0.40; GENOMICS_ENGLAND; 0 papers
- NME8 (NME/NM23 family member 8): score 0.40; GENOMICS_ENGLAND; 0 papers
- CCDC40 (coiled-coil domain 40 molecular ruler complex subunit): score 0.40; GENOMICS_ENGLAND; 0 papers
- DNAAF2 (dynein axonemal assembly factor 2): score 0.40; GENOMICS_ENGLAND; 0 papers
- DNAI2 (dynein axonemal intermediate chain 2): score 0.40; GENOMICS_ENGLAND; 0 papers
- DNAL1 (dynein axonemal light chain 1): score 0.40; GENOMICS_ENGLAND; 0 papers
- DNAAF1 (dynein axonemal assembly factor 1): score 0.40; GENOMICS_ENGLAND; 0 papers
- RSPH9 (radial spoke head component 9): score 0.40; GENOMICS_ENGLAND; 0 papers
- CCDC39 (coiled-coil domain 39 molecular ruler complex subunit): score 0.40; GENOMICS_ENGLAND; 0 papers
- RSPH4A (radial spoke head component 4A): score 0.40; GENOMICS_ENGLAND; 1 papers
- TNF (tumor necrosis factor): score 0.32; CTD; 1 papers
- ICAM1 (intercellular adhesion molecule 1): score 0.30; CTD; 1 papers

Disease: Bronchiectasis
UMLS: C0006267
